# MYRFL (myelin regulatory factor like)

Organism: Homo sapiens
Source: ChEA3 tissue library, brain
Content: genes co-expressed with the factor in samples of this tissue

Co-expressed genes (300):
KB-1433G4.1, KRT18P52, SNRPCP4, OR2X1P, RP3-461F17.1, NIPA2P1, CH17-128G5.1, RPL17P35, C19orf67, USP17L19, USP17L21, PTGER1, RP13-225O21.5, NR1H4, KRT18P14, USP17L18, AC096582.9, OR5AP2, SAGE4P, KIF18BP1, MARK2P12, EIF4BP1, RP11-348H3.2, PRELID3BP3, ASIC5,
MTND4LP24, WBP1LP2, CTB-20D2.1, EIF3IP1, RP11-548K12.13, XKRYP1, XKRYP2, ATP6V1G1P4, USP17L22, COL6A5, RP11-726G23.12, CTC-459F4.6, HSPD1P9, SDR16C6P, USP17L17, MTATP6P19, C2orf69P2, AC016629.7, DOK7, GJA8, RP11-707M1.7, MRPL37P1, XXBAC-B562F10.12, BEST3, CBX3P7,
NFU1P1, ZDHHC4P1, CATSPERD, XKRYP3, BTF3L4P1, KRT18P29, AC087499.4, CABS1, RP11-115C21.4, RP11-403P14.1, RPL7P22, ATE1OSP, CTC-499B15.1, RP5-1092L12.2, SLC35F3, PLA2G3, TRPM7, RP11-184B22.2, FHIT, AC090286.2, RP1-21O18.3, SLF2, NUTF2P4, AC144838.3, TMOD4,
C1DP2, SRP72P2, FAM32BP, CRB1, TNFRSF18, USP9YP28, CPNE8, HSPE1P19, MAGEB2, YRDCP2, RP11-491H9.3, RAD1P2, FHDC1, IL1RAPL2, SLC25A36P1, IFNWP19, CYP4F35P, ZNF155, CTD-2339M3.1, AC002429.4, SRGAP2C, SLC2A10, AC005077.8, CTC-308K20.4, PSG8,
BTF3P12, ENO1P4, TBC1D8, OR6C75, RP11-368M16.10, RP11-472B18.1, PARP3, SLC35F1, RP11-466C23.5, RP11-263C16.2, SLC39A9, RP11-927P21.8, LPXN, KRT9, RSPRY1, ADH5P2, PF4, HNRNPA3P15, ZNF224, SCN9A, B3GALT1, NEPNP, SUMO2P2, SEMA3E, MTCO2P30,
RP11-1008M1.1, SLC4A11, LIMA1, OCM, GAPDHP34, MYLKP1, RP11-638I8.1, FABP9, GUSBP5, MT-CYB, OR8D4, PAXBP1P1, CLCN3, OR2H1, RP11-574M7.1, CCDC24, PAN3, IGLV3-10, CTD-2026G22.1, RNF217, MTCO3P19, OPN1SW, HIGD1AP13, UTS2, ABCC11,
RP5-937E21.8, CTB-78O21.1, GNAI3, PLD4, MTND6P33, AREL1, C1DP4, SLC18A3, TPT1P10, RP3-357I16.1, RP11-121C6.4, RFTN2, RP11-265D19.7, CHRND, FRMD6, ANP32BP2, ATP5MC1P3, AL022067.1, OR7E129P, SULT6B1, MTND5P33, SUPT20H, AC027612.3, PDC, OR6V1,
RP11-548K12.12, RP11-547L9.1, RP11-486A14.1, RP11-401G5.1, RIN2, RPS3P6, CALCB, RP11-402P6.5, DUSP18, RP11-274B21.12, FSCN2, WDR64, NEFH, OR51J1, COX5BP7, HECTD1, RP1-298M8.1, TAS2R46, RALGAPA1P1, OLFML3, ZNF420, PATE4, RP11-573M3.3, AK4P1, TMTC3,
COPB1, PAIP1P1, SEMA6D, GPR155, MED23, RP11-6C10.1, RNF180, TRIM64FP, RPL12P31, TRAF6, XX-FW81066F1.2, ARSJ, CCDC122, HIBCH, DMGDH, GRAMD1C, INSL4, DUSP6, AL022344.2, MTND4P32, HNRNPCL4, IRAK2, AC023271.1, PPP1R1C, CD164,
WWP1, TPCN2, ANO5, CCNL2P1, IMMP1LP1, INSL3, SLC35G4, CER1, RP11-114M5.3, SOHLH2, CHRNA9, RP11-114M5.1, KCTD9, SOX4, RP11-1G11.2, RP11-511B7.1, NME7, SETD4, RP11-347C18.4, RORC, CHP1, RP11-517B11.6, PLGLB1, UBDP1, MTMR11,
TIGD6, EFNA1, LYST, CDC42BPA, RP11-174C7.1, SNRPGP10, RP11-278J20.2, SUSD2, TSPY14P, TRMT61B, METTL25, ETV5, BUD13P1, POU5F2, C13orf42, CALCR, C1DP1, CRIP3, GAPDHP70, MTCO1P31, KRTAP6-2, TPD52L1, TRAV30, C9orf85, CYB5R4,
SDCBP, IQCN, PCMTD2, PHB1P6, CHD9, AC092170.1, USP17L20, RP5-1012F16.2, RP11-380I10.2, FXYD7, RP11-55C6.1, ZRSR2P1, PDE4DIPP1, KCTD4, TM4SF18, RP11-331G2.6, MRPS36P4, DUX4L45, CCDC146, SOCS5P1, RP11-525G12.1, LINGO4, COX7B, ACOX2, LGALS8
